decreased gastrocnemius weight
Mus musculus, Mouse Genome Informatics, Mammalian Phenotype annotations of single-gene genotypes

reduction in the weight of the two-headed large muscle of the posterior portion of the lower hindleg, the most superficial of the calf muscles

Identifier: MP:0009422
Parent terms: is a abnormal gastrocnemius weight

Genes whose perturbation gives this phenotype (12):
- Fst (follistatin): Fst<tm1Zuk>/Fst<+> PMID:20810712
- Hacd1 (3-hydroxyacyl-CoA dehydratase 1): Hacd1<tm1Akih>/Hacd1<tm1Akih> PMID:28784662
- Hottip (Hoxa distal transcript antisense RNA): Hottip<tm1Vlcg>/Hottip<tm1Vlcg> PMID:25909911
- Lncpint (long non-protein coding RNA, Trp53 induced transcript): Lncpint<tm1Vlcg>/Lncpint<tm1Vlcg> PMID:25909911
- Mtm1 (X-linked myotubular myopathy gene 1): Mtm1<tm1.1Jman>/Y PMID:22068590; Mtm1<tm1Itl>/Y PMID:22068590
- Myoz1 (myozenin 1): Myoz1<tm1Eno>/Myoz1<tm1Eno> PMID:18846255
- Ppargc1a (peroxisome proliferative activated receptor, gamma, coactivator 1 alpha): Ppargc1a<tm1Dpk>/Ppargc1a<tm1Dpk> PMID:15760270
- Sacs (sacsin): Sacs<tm2Bebr>/Sacs<tm2Bebr> PMID:25260547
- Selenon (selenoprotein N): Selenon<tm1.2Mred>/Selenon<tm1.2Mred> PMID:21858002
- Slc4a4 (solute carrier family 4 (anion exchanger), member 4): Slc4a4<tm1.1Slin>/Slc4a4<tm1.1Slin> PMID:21228764
- Stim1 (stromal interaction molecule 1): Stim1<tm1.1Pg>/Stim1<+> PMID:31666234; Stim1<tm3Ics>/Stim1<+> PMID:30576443
- Zfp106 (zinc finger protein 106): Zfp106<tm1a(KOMP)Wtsi>/Zfp106<tm1a(KOMP)Wtsi> PMID:26604141
